Glutamate and glutamine metabolism
Homo sapiens, miEAA, miRPathDB Reactome mature

microRNAs (2):
- hsa-miR-653-5p
- hsa-miR-885-5p
